POU3F4 (POU class 3 homeobox 4)
Homo sapiens, ChEA3 tissue library, innate immunity

Content: genes co-expressed with the factor in samples of this tissue

Co-expressed genes (300):
POU3F2, MAP6, ZIC1, DACH1, SOX9, FNBP1L, MAGI1, KIAA1549L, ZIC3, MN1, SOX11, GRIA4, PFN2, VANGL2, ADGRB3, RUNX1T1, DDAH1, SLC35F1, CTNND2, WNT3, DCX, GRIA3, LRRC4C, FIBIN, GPM6B,
CDH2, ROBO2, NFIA, SEMA6A, CSRNP3, MAP2, MAPK10, ABI2, ROBO1, DCLK2, SERTAD4, PPP1R9A, ANK2, ASXL3, MYEF2, PAX3, TENM3, KIF21A, FZD3, SOX1, CHL1, ST8SIA2, LRATD1, SCN3A, STOX2,
RFX4, AFDN, RBFOX2, RP3-403A15.5, PPFIA2, GRIA1, FAT3, ERBB4, ADCY1, NMNAT2, CACNA2D1, WNT7A, TAGLN3, POU3F3, PAK3, TFAP2B, DPP10, AUTS2, EBF2, ADGRL2, MAGI3, NOVA2, ADGRL3, PTPRD, ELAVL2,
SCHIP1, TMEFF1, ZIC4, MYH10, EFNB2, PNMA2, TMEM178B, GPR161, TUBB2B, CLVS2, CACHD1, CNTN2, GOLGA2P10, NEUROG2, ADCYAP1R1, TMEM47, CRB2, NOVA1, FIGN, RFX3, KIF5A, TRIM2, RAB3C, FAM171A1, DCC,
ZNF536, DZIP1, NEO1, TCAF1, JAM2, ABAT, ARHGAP21, RCOR2, PARD3B, SNCAIP, MEX3A, NBEA, CRISPLD1, NAP1L3, CASK, KIAA1549, SYT11, CXADR, FLRT3, ZNF608, CXXC4, CPLX2, DCLK1, SOX4, SEPTIN3,
KIAA0408, ST8SIA1, WNK3, CASD1, NTRK2, PEG3, IRX2, RCN1, MID1, CADM3, EFNB3, ARK2C, ANKRD50, NPAS3, TOX3, COL4A5, UNC5D, THSD7A, KIF3A, LMX1B, LRP2, RBFOX1, CBX1, KLHDC8A, PCDHB2,
NOL4, MEGF10, ZNF711, RCN2, KIF5C, TMEFF2, PCDHB10, CNTN1, PTPRZ1, AKT3, PGAP1, NREP, SIX2, ZIC5, RAB6B, MBOAT2, EN1, SYT1, LRRN3, SGCB, SRGAP3, MYT1L, MAP1B, PCDH10, NOS1AP,
RELN, MORN4, SDK1, PLCH1, ARHGEF25, ZNF532, RND2, PTN, FGF11, GLI3, SCRN1, CCDC102B, CRMP1, SNAP91, MPDZ, DPYSL3, AKAP6, NHLH2, LRP4, SLAIN1, DIRAS3, MMP16, GPM6A, NUDT11, KCNQ2,
FEZ1, HTATSF1, ELMOD1, TENM2, TMEM132C, NRG3, MTURN, FSTL5, PDZRN3, SCN3B, KIF1B, GNG2, PLXNA2, SOBP, IL17RD, PPP2R2B, PIK3R3, NUDT3, RUFY3, DLG2, QKI, TTC3, DLG5, NLGN3, CNTN4,
PTPN21, RGMB, PCYT1B, ID4, TJP1, CD24, NEUROD6, DPYSL5, GPC2, PAM, PNMA8A, USP22, SMARCA1, B3GALNT1, ZFHX4, PHF21B, NHLH1, EPB41L4B, SYT13, PIP4K2B, NCAN, FHOD3, EBF3, NFIB, SV2A,
LRCH2, KIF3C, EDNRB, PCDHGB6, NYAP1, PPP1R3C, TMTC4, PDE9A, PCDHGB7, MCF2L, NDRG4, GRID2, TMEM35A, PBX1, VGLL3, CELSR2, NCAM2, CNN3, NUDT10, PGAP4, BSN, ZIC2, DBN1, NINL, WASF3,
PLP1, WNK2, IGSF3, CDO1, PRR36, IGDCC4, NLGN4X, TENM1, LRRN1, NR2F2, LRRTM2, CASTOR3P, SORBS1, TMEM200C, HMGN1, DAB1, MAP9, PCDHA6, NRXN1, SPTBN1, NDFIP1, FAM171B, LRRC7, RP11-382A20.3, PDE3A
